GO term: response to wounding
Species: Drosophila melanogaster
Database: Gene Ontology annotations
Description: Any process that results in a change in state or activity of a cell or an organism (in terms of movement, secretion, enzyme production, gene expression, etc.) as a result of a stimulus indicating damage to the organism.
Identifier: GO:0009611
Synonyms: physiological response to wounding
Parent terms: is a response to stress
Child terms with annotated genes: detection of wounding (1); wound healing (90); response to axon injury (9)
Aspect: biological process
Evidence codes: IDA direct assay; IEP expression pattern; IGI genetic interaction; IMP mutant phenotype

Genes annotated directly (33):
- drpr (draper): involved in, IGI with Pez PMID:33296680
- Mmp1 (Matrix metalloproteinase 1): involved in, IMP PMID:32490812
- Drs (Drosomycin): involved in, IEP PMID:32396065
- kkv (krotzkopf verkehrt): involved in, IEP PMID:19168633
- CG42259 (uncharacterized protein): involved in, IEP PMID:32396065
- Cdc42 (Cell division cycle 42): involved in, IMP PMID:28923977
- RhoGEF3 (Rho guanine nucleotide exchange factor 3): involved in, IMP PMID:28923977
- Pez (Pez): involved in, IGI with drpr PMID:33296680
- Mtkl (Mtk-like): involved in, IEP PMID:32396065
- ple (pale): involved in, IEP PMID:19168633; IEP PMID:28289197
- DptB (Diptericin B): involved in, IEP PMID:32396065
- Src42A (Src oncogene at 42A): involved in, IGI with Src42A PMID:33296680
- Mtk (Metchnikowin): involved in, IEP PMID:32396065
- Gbp1 (Growth-blocking peptide 1): involved in, IMP PMID:22355724
- PPO1 (Prophenoloxidase 1): involved in, IMP PMID:12408809
- tum (tumbleweed): involved in, IMP PMID:28923977
- Rho1 (Rho1): involved in, IMP PMID:28923977
- Spn27A (Serpin 27A): involved in, IMP PMID:12408809
- jumu (jumeau): involved in, IMP PMID:34999256
- AttD (Attacin-D): involved in, IEP PMID:32396065
- Tl (Toll): involved in, IDA PMID:28289197
- RhoGEF2 (Rho guanine nucleotide exchange factor 2): involved in, IMP PMID:28923977
- Fign (Fidgetin): involved in, IMP PMID:27411367
- Ddc (Dopa decarboxylase): involved in, IEP PMID:19168633; IEP PMID:28289197
- Rac1 (Rac1): involved in, IMP PMID:28923977
- Spn28Dc (Serpin 28Dc): involved in, IMP PMID:18801354
- Duox (Dual oxidase): involved in, IMP PMID:28289197
- mtm (myotubularin): involved in, IMP PMID:20696708
- spz (spatzle): involved in, IEP PMID:28289197
- kay (kayak): involved in, IMP PMID:11784101
- msn (misshapen): involved in, IEP PMID:19168633
- CG43175 (uncharacterized protein): involved in, IEP PMID:32396065
- pbl (pebble): involved in, IMP PMID:28923977

Further genes annotated to more specific terms (88):
Akt Appl Arp2 Arp3 Arpc4 Atg2 bsk Cad96Ca CG11089 CG15170 CG15515 CG30010 CG31805 CG3294 CG6005 CG7627 chic Cht12 Cht2 Cht5 Cht7 Cht9 CkIalpha cold Coq3
Csgalnact Eaf Eb1 ed egr Eig71Ee EMC3 Fhos fon glo Glt grp Gs1l hep hiw Hml holn1 Idgf1 Idgf3 Idgf4 Idgf5 Idgf6 Jra kst LeuRS
lic lz mask Mmp2 Mtpalpha Pc pcm Pka-C1 pnut PPO2 puc Pvf1 Pvr Ras85D rtp Sarm SCAR scb scra Septin1 Septin2 Septin4 Septin5 Ser12 shg
shot sn sqh Stam Stat92E Swip-1 Tg TTLL4A udt upd3 Utx wnd zip
